Organism: Mus musculus
Source: MSigDB 2026.2.Mm, Mammalian Phenotype Ontology

Members (16):
Capza2, Tulp4, Zmynd11, B9d2, Cpt2, Atg16l1, H13, Foxm1, Sh3pxd2a, Drc1, Ssr2, Tent5c, Pkd2, Zic2, Col4a2, Nprl3

Gene list: MP_ABNORMAL_HEPATIC_VEIN_MORPHOLOGY
any structural anomaly of the veins that drain blood from the liver and terminate in three large openings to the inferior vena cava below the diaphragm and into smaller openings in more inferior positions
Exact source: MP:0010439
